# cellular response to heat

Organism: Aspergillus nidulans FGSC A4
Source: Gene Ontology annotations
Aspect: biological process
Evidence codes: IBA biological aspect of ancestor; IDA direct assay; IEA electronic annotation; IEP expression pattern; IMP mutant phenotype

Any process that results in a change in state or activity of a cell (in terms of movement, secretion, enzyme production, gene expression, etc.) as a result of a heat stimulus, a temperature stimulus above the optimal temperature for that organism.

Genes annotated directly (12):
- rgsA (protein rgsA): acts upstream of or within, IMP PMID:15228532
- katG: acts upstream of or within, IEP PMID:11157957
- ANIA_05324 (protein dlpA): acts upstream of or within, IMP PMID:22634043
- sskA (protein sskA): acts upstream of or within, IMP PMID:18838792
- orlA (putative alpha,alpha-trehalose-phosphate synthase subunit Tps2): acts upstream of or within, IMP PMID:8809779
- hsp30: involved in, IBA | acts upstream of or within, IEP PMID:7918658
- atfA (bZIP transcription factor atfA): acts upstream of or within, IMP PMID:18838792
- ANIA_02731 (type I HSP40 co-chaperone YDJ1): involved in, IBA; IEA
- tpsA: involved in, IBA | acts upstream of or within, IDA PMID:11429462; IMP PMID:11429462
- treB: acts upstream of or within, IMP PMID:10320571
- catA (catalase catA): acts upstream of or within, IMP PMID:10589732
- hsp78 (chaperone ATPase HSP78): involved in, IBA; IEA

Genes annotated directly: involved in, IBA (5):
ANIA_03555 ANIA_05781 ANIA_07892 ANIA_08639 hsp90

Genes annotated directly: involved in, IEA (5):
- ANIA_00858 (chaperone ATPase HSP104)
- ANIA_02238 (putative DnaJ domain protein Psi)
- ANIA_05912 (Arf family GTPase ARL1)
- hulA
- nctB (negative cofactor 2 transcription regulator complex subunit NCB2)

Further genes annotated to more specific terms (1):
ANIA_01238

Identifier: GO:0034605
Synonyms: cellular response to heat stress
Parent terms: is a response to heat; is a cellular response to stress
Child terms with annotated genes: mRNA export from nucleus in response to heat stress (1); cellular heat acclimation (1)
